digestion
Homo sapiens, Harmonizome dataset Phosphosite Textmining Biological Term Annotations

The whole of the physical, chemical, and biochemical processes carried out by multicellular organisms to break down ingested nutrients into components that may be easily absorbed and directed into metabolism. (Gene Ontology, GO_0007586)

Set type: biological term
Association: protein-biological term associations by occurrence of biological term in abstracts of publications describing phosphosite on protein
Measurement: association by text-mining

Genes (114):
WAS, CDCP1, PLN, AR, SET, PENK, CSNK2A2, CAMK2A, PFKL, AHSG, NCOA1, ESR1, MAP4, CSN2, SLC10A1, FBP1, NEFL, HSPA5, SRSF10, EEF2, APPL1, CSF1R, MYL2, CRYAB, H1-6,
CCNA2, PIK3R1, MAP3K8, CABS1, EEF2K, GNB1, ACACA, FSCN1, EGFR, NCF2, CSNK2A1, RALBP1, PFN1, RPLP2, PDE3B, NDRG2, EIF4E, IL2RA, GAP43, ODC1, BCL2L11, SLC4A1, PDE5A, MAPK1, SAT1,
PDHA1, PSMA3, CST4, MET, PTMA, KCNB1, TPM1, IGFBP1, CSNK2B, CANX, TEK, SRC, PRKACA, MGMT, ZFHX3, CBL, LCN1, TYR, DCK, TFRC, EIF2S1, GNAI2, PEA15, HMGCR, H1-2,
MIP, PGR, SLC6A3, SLC9A1, PFKFB3, ACLY, SYN1, HTR1A, ACTN1, INSR, BDKRB2, ZFP36, KCNA4, G6PC1, HSPB1, PAK2, IGFBP3, RRN3, TRIP10, PTK2, PLK1, MYLK2, RPLP1, MARCKS, TH,
CALM1, CSN1S2AP, NR3C1, PTGES3, MYBPC3, MYL12B, CHRNG, GJA1, DSTN, EPB41, TP53, APP, CDK2, STATH
